abnormal cell cycle arrest in mitotic interphase
Schizosaccharomyces pombe, PomBase single-locus phenotype annotations

A cellular process phenotype in which progression through the mitotic cell cycle is arrested in any part of interphase, under conditions where arrest is not a normal occurrence.

Identifier: FYPO:0001028
Synonyms: abnormal mitotic cell cycle arrest in interphase; abnormal mitotic interphase cell cycle arrest
Parent terms: is a abnormally arrested mitotic cell cycle progression; is a cell cycle arrest in mitotic interphase
Child terms with annotated genes: abnormal cell cycle arrest at mitotic G2/M phase transition (41); abnormal cell cycle arrest in mitotic S phase (17); abnormal cell cycle arrest in mitotic interphase before NETO (1); abnormal cell cycle arrest in mitotic G1 phase (72)

Genes whose perturbation gives this phenotype (5):
- bgs1 (primary septum and spore wall linear 1,3-beta-glucan synthase catalytic subunit Bgs1): bgs1-191 (amino_acid_mutation, Not assayed or wild type, microscopy) PMID:10545452
- cds1 (replication checkpoint kinase cds1): cds1+ (wild_type, Overexpression, microscopy) PMID:11313465; cds1-T8A,T11A (amino_acid_mutation, Overexpression, microscopy) PMID:11313465
- mcm2 (MCM DNA helicase complex subunit Mcm2): nda1-KM376 (unknown, microscopy) PMID:8298187
- mcm5 (MCM DNA helicase complex subunit Mcm5): nda4-107 (unknown, microscopy) PMID:8298187
- prp2 (U2 small nuclear RNA auxiliary factor small subunit, U2AF-59): mis11-453 (amino_acid_mutation, microscopy) PMID:7865880; mis11-453 (amino_acid_mutation, Flow cytometry data) PMID:7865880

Further genes annotated to more specific terms (116):
- atf1 (Atf-CREB family transcription factor Atf1)
- atf21 (Atf-CREB family transcription factor Atf21)
- atg11 (autophagy associated protein kinase regulator Atg11)
- atg7 (activating enzyme Atg7p)
- cdc1 (DNA-directed DNA polymerase delta subunit Cdc1)
- cdc10 (DNA-binding transcription factor, MBF transcription factor complex subunit Cdc10)
- cdc13 (G2/M B-type cyclin Cdc13)
- cdc15 (F-BAR domain protein Cdc15)
- cdc18 (MCM loader)
- cdc2 (cyclin-dependent protein kinase Cdk1/Cdc2)
- cdc20 (DNA polymerase epsilon catalytic subunit Cdc20)
- cdc22 (ribonucleoside reductase large subunit Cdc22)
- cdc23 (MCM-associated protein Mcm10)
- cdc24 (DNA replication protein Cdc24)
- cdc25 (protein tyrosine phosphatase Cdc25)
- cdc27 (DNA polymerase delta subunit Cdc27)
- cdc28 (ATP-dependent RNA helicase Cdc28)
- cdc6 (DNA-directed DNA polymerase delta Cdc6)
- cdr1 (serine/threonine protein kinase (NIM1 family) Cdr1/Nim1)
- cdr2 (serine/threonine protein kinase Cdr2)
- cek1 (serine/threonine protein kinase Cek1)
- cgs2 (dual-specifity cAMP/cGMP phosphodiesterase Cgs2)
- chk1 (protein kinase Chk1)
- clp1 (Cdc14 family protein phosphatase Clp1)
- cnd2 (condensin complex non-SMC subunit Cnd2)
- cpc2 (40S ribosomal protein RACK1)
- cut9 (anaphase-promoting complex TPR lobe subcomplex subunit Cut9/Apc6)
- dfp1 (Hsk1-Dfp1 kinase complex regulatory subunit Dfp1)
- ecl1 (extender of chronological lifespan protein Ecl1)
- end4 (clathrin adaptor End4)
- erh1 (protein erh1)
- fhl1 (DNA-binding forkhead transcription factor for ribosomal proteins Fhl1)
- fkh1 (FKBP-type peptidyl-prolyl cis-trans isomerase Fkh1)
- fkh2 (DNA-binding forkhead transcription factor Fkh2)
- fnx1 (vacuolar amino acid transmembrane transporter Fnx1)
- gaf1 (DNA-binding transcription factor, nutrient sensing, zf-GATA-type Gaf1)
- gcn2 (eIF2 alpha kinase Gcn2)
- hem13 (coproporphyrinogen III oxidase)
- ksg1 (serine/threonine protein kinase Ksg1)
- lsc1 (Lsk1 associated cyclin)
- lsg1 (Lsk1 complex gamma subunit lsg1)
- lsk1 (P-TEFb-associated cyclin-dependent protein kinase Lsk1)
- mcm4 (MCM DNA helicase complex subunit Mcm4)
- mcm6 (MCM DNA helicase complex subunit Mcm6)
- mcs4 (response regulator Mcs4)
- mei2 (RNA-binding protein Mei2)
- mei4 (DNA-binding forkhead transcription factor, meiotic Mei4)
- mis4 (adherin Mis4)
- nap1 (histone H2A-H2B chaperone Nap1)
- nuc2 (anaphase-promoting complex TPR lobe subcomplex subunit Apc3)
- orc1 (origin recognition complex subunit Orc1)
- orc2 (origin recognition complex subunit Orc2)
- orc5 (origin recognition complex subunit Orc5)
- pas1 (cyclin Pas1)
- pat1 (serine/threonine protein kinase Ran1/Pat1)
- pcf1 (histone H3-H4 chaperone, CAF assembly factor (CAF-1) complex subunit A Pcf1)
- pcf2 (CAF assembly factor complex subunit B Pcf2)
- pcn1 (DNA polymerase delta processivity factor)
- pcr1 (DNA-binding transcription factor Pcr1)
- pfs2 (mRNA cleavage and polyadenylation specificity factor complex, WD repeat protein Pfs2)
- plo1 (Polo kinase Plo1)
- pmk1 (MAP kinase Pmk1)
- pmp1 (dual-specificity MAP kinase phosphatase Pmp1)
- pol1 (DNA-directed DNA polymerase alpha catalytic subunit POL1)
- pop1 (cullin 1 adaptor protein Pop1)
- pop2 (F-box/WD repeat protein Pop2)
- ppk18 (serine/threonine protein kinase Ppk18)
- prr1 (stress-responsive DNA-binding transcription factor Prr1)
- ptc4 (mitochondrial serine/threonine protein phosphatase PP2C catalytic subunit Ptc4)
- puc1 (G1 cyclin Puc1)
- rad21 (mitotic cohesin complex non-SMC subunit Rad21)
- rae1 (nucleoporin Rae1)
- rcd1 (CCR4-NOT complex subunit Rcd1)
- reb1 (RNA polymerase I transcription termination factor/ RNA polymerase II transcription factor Reb1)
- rep2 (transcriptional activator MBF subunit Rep2)
- res1 (MBF transcription factor complex subunit Res1)
- rfc1 (DNA replication factor C complex subunit Rfc1)
- rgs1 (G-protein-signaling regulator Rgs1)
- rqh1 (RecQ type DNA helicase Rqh1)
- rum1 (CDK inhibitor Rum1)
- sak1 (DNA-binding transcription factor Sak1)
- sal3 (karyopherin/importin beta family nuclear import signal receptor Sal3)
- sam1 (S-adenosylmethionine synthetase)
- sds21 (serine/threonine protein phosphatase PP1 catalytic subunit Sds21)
- sfh1 (RSC complex subunit Sfh1)
- snf21 (RSC-type complex ATPase Snf21)
- spb70 (DNA-directed DNA polymerase alpha subunit Spb70)
- spp1 (DNA primase catalytic subunit Spp1)
- srk1 (MAPK-activated protein kinase Srk1)
- srw1 (substrate-specific mitotic G1 APC coactivator Srw1/Ste9)
- ssp2 (AMP-activated serine/threonine-protein kinase catalytic subunit Ssp2)
- ste11 (DNA-binding transcription factor Ste11)
- ste20 (target of rapamycin complex 2 subunit ste20)
- stm1 (G-protein-coupled receptor Stm1)
- sty1 (mitogen-activated protein kinase Sty1)
- tad3 (tRNA-specific adenosine deaminase subunit Tad3)
- tbf1 (DNA-binding factor Trf1)
- tel2 (TTT co-chaperone complex LRR repeat subunit Tel2)
- tif1 (translation initiation factor eIF4A Tif1)
- tif211 (translation initiation factor eIF2 subunit alpha)
- tip41 (TIP41 type 2a phosphatase regulator Tip41)
- top3 (DNA topoisomerase III)
- tor1 (TORC2 serine/threonine protein kinase Tor1)
- tor2 (TORC1 serine/threonine protein kinase Tor2)
- tsc1 (Rheb GAP, hamartin Tsc1)
- tsc2 (Rheb GAP, tuberin Tsc2)
- ubc11 (ubiquitin-conjugating enzyme E2-C Ubc11)
- vam6 (guanyl-nucleotide exchange factor Vam6)
- vps11 (HOPs complex subunit Pep5/Vps11)
- wat1 (TOR complex subunit Wat1)
- win1 (MAP kinase kinase kinase Win1)
- wis1 (mitogen-activated protein kinase kinase Wis1)
- wis4 (MAP kinase kinase kinase Wis4)
- wsp1 (actin assembly factor)
- ypt5 (GTPase Ypt5)
- zfs1 (zinc finger protein)
